# SEBOX (SEBOX homeobox)

Organism: Homo sapiens
Source: ChEA3 tissue library, fibroblast
Content: genes co-expressed with the factor in samples of this tissue

Co-expressed genes (300):
OR7E87P, RP11-453D16.1, CICP19, FAM220BP, OR2V2, CROCCP5, KRT8P37, GOLGA8UP, RP11-37J13.1, MIX23P1, RP11-24M17.5, LETM1P2, HSPD1P15, RP11-456J20.1, RP11-744H18.1, NF1P8, RFPL4AL1, VTI1BP2, GPRC5C, CYP4F2, DPEP1, RPL23AP15, BP-21201H5.1, CTD-2102P23.1, NPM1P27,
FNTAP1, CNN2P12, SNAP23P1, RP11-378J18.10, AC011380.8, RP11-511B7.1, DNAJC5B, AC009948.7, CTAGE3P, RP11-260N14.1, SEPTIN7P3, NHP2P2, CTC-398G3.6, RP13-140E4.1, DDX43P1, RP5-1100H13.3, RP11-427E4.1, KRT74, GLOD5, OR11J2P, GEMIN2P1, UBTFL10, CYP11B1, RPS4XP12, TRAV25,
UBQLN4P2, FMO7P, OR51P1P, IGHV4-61, RP11-690C23.5, RP4-680D5.4, RP11-1E1.2, MTND1P3, GPR101, CH507-254M2.6, IGLVIV-64, OR52X1P, RP1-43O17.1, LSM1P2, AC109344.1, RP11-355I22.8, NDUFB4P9, RP11-812E19.5, AC096579.13, AC015849.14, IGHV3-36, MTND1P7, IDO2, IGHV1-45, DEFB121,
RP11-637O19.3, RP11-566K19.9, BASP1P1, ST13P10, TRAV26-1, RPL39P28, IGLV3-19, OR9K1P, CARS1P2, HSPE1P24, AC018755.18, RP11-505K9.3, THUMPD1P1, PRSS59P, OR7A1P, RBPJL, RP11-325K19.3, OR2M2, RP11-179A10.3, U82671.8, TRBV5-1, FRG2GP, AC005229.7, TAS2R41, PPP1R13L,
AC007557.5, OR10J7P, OR6C69P, RP11-440I14.4, OR51F5P, ARHGAP44, MBD6, RP11-1H8.1, OR4A47, NPM1P41, FAM30C, RP11-483E23.3, FAM47C, OR3A5P, RHOT1P1, CTD-2022H16.1, PRR23D1, ILF2P2, RP11-317M22.1, GS1-214D18.3, CEP112, OMP, ATP6V1G1P2, OR7A3P, KB-1572G7.5,
OR52N5, DUTP8, SPAAR, SERPINI2, TSPY5P, BPIFB3, GAPDHP50, OR4C13, OR52I2, PRR5-ARHGAP8, RP3-366N23.4, EDDM3A, AC004985.12, SIGLEC18P, RP5-1003J2.4, MRRFP1, KIR3DL3, AL049794.1, RP11-432M8.16, RP11-1072N2.4, RP11-432M8.5, OR14J1, AC008984.6, RPS26P54, KIF6,
FKRP, KMT5AP1, RRM2P4, TMEM247, PRR23D2, AP000435.3, GAS2L2, DPPA2P2, RP11-47G4.1, ULK4P3, FAM90A20, PPY, TAAR2, GOLGA6L17P, ATP5F1AP4, RP11-635N19.2, HMGB3P9, OR6D1P, UPF3AP1, HNRNPA1P34, IGHV3-48, SSU72L1, SHLD2P2, Z84721.4, MARCHF2,
CTC-369M3.1, VN1R13P, RP5-859M6.1, PGLYRP3, ZNF544, IGHV2OR16-5, CLUHP8, OR8J1, RP11-342M1.7, GGA1, CHD6, GFRAL, NPVF, RP11-19P22.10, SIDT2, AQP6, BTNL3, GATD1, DNASE2B, RBAK-RBAKDN, IGLV3-25, DUXAP8, RP1-203C2.4, LINC03043, MTCYBP10,
U66059.29, RBM34, PLA2G2E, SH3BP5, TSSK1B, KCNA7, ZNF859P, RP11-804M7.1, OR7E4P, RPL23AP75, SDR42E1P2, HSP90AA2P, AMDHD1, OR7E16P, KLF18, MOK, OR51B3P, FILIP1, A1BG, DCANP1, RP11-582E3.4, AC025263.3, TXNDC11, OR51J1, BRD7P6,
PDCL3P4, SPIB, SNX29P1, SLED1, SIAE, SYTL1, ZPBP, OR7G15P, CTD-2054N24.1, GZMH, SAFB2, YBX1P9, SMR3A, RP11-112J1.3, SLC25A6P2, HTR4, SKINT1L, STUM, CACNG8, AC002985.3, SDR42E1P4, ZNF969P, RBM39, UCP1, RP11-72I18.1,
OR4U1P, RP11-325P15.1, RP11-335E14.1, PIN1P1, BHMT, CLASRP, ICAM2, DNM1P51, KRI1, FGD2, IGHA1, IGKV2D-29, ZNF556, SPATA31A3, OR13C5, RP11-274B21.12, CES5AP1, EIF4A2P4, CSTP1, RETNLB, OR13C2, WI2-2373I1.1, LGMNP1, EIF4A1P5, CLDN18,
C15orf62, RP11-192H23.4, XXBAC-BCX105G6.12, ZNF788P, GOLGA6L2, DNAH9, TRAV8-4, MAPKAPK5, PPIAP26, PHF20, LAT, SEPTIN14P12, RRP7BP, SSR1P2, RP11-364B6.2, GTPBP3, MCF2L, C8A, ENPP7P9, VN1R67P, AP005901.1, RPS2P35, RP3-347M6.2, OR2H1, OSBPL2
